Organism: Homo sapiens
Source: Harmonizome dataset PFOCR Pathway Figure Associations 2024
Set type: pathway
Association: protein-pathway associations extracted from figures in published literature
Measurement: association by literature curation

Genes (90):
- ABCD1 (ATP binding cassette subfamily D member 1)
- ADAT1 (adenosine deaminase tRNA specific 1)
- AHCY (adenosylhomocysteinase)
- AQR (aquarius intron-binding spliceosomal factor)
- ATP6V0B (ATPase H+ transporting V0 subunit b)
- ATP6V0C (ATPase H+ transporting V0 subunit c)
- B3GALT2 (beta-1,3-galactosyltransferase 2)
- B4GALT2 (beta-1,4-galactosyltransferase 2)
- BACE1 (beta-secretase 1)
- CADM2 (cell adhesion molecule 2)
- CALCOCO2 (calcium binding and coiled-coil domain 2)
- CEACAM7 (CEA cell adhesion molecule 7)
- CLK3 (CDC like kinase 3)
- CNTN5 (contactin 5)
- COPB1 (coat protein complex I subunit beta 1)
- COPB2 (coat protein complex I subunit beta 2)
- COPS8 (COP9 signalosome subunit 8)
- COPZ1 (coat protein complex I subunit zeta 1)
- CRADD (CARD and death domain containing adaptor protein)
- CWC22 (CWC22 spliceosome associated protein)
- DMD (dystrophin)
- EFTUD2 (elongation factor Tu GTP binding domain containing 2)
- EIF2AK4 (eukaryotic translation initiation factor 2 alpha kinase 4)
- EIF3B (eukaryotic translation initiation factor 3 subunit B)
- EIF3F (eukaryotic translation initiation factor 3 subunit F)
- EIF3H (eukaryotic translation initiation factor 3 subunit H)
- ESAM (endothelial cell adhesion molecule)
- FBXL2 (F-box and leucine rich repeat protein 2)
- FHOD3 (formin homology 2 domain containing 3)
- FUS (FUS DNA/RNA binding protein)
- GSK3A (glycogen synthase kinase 3 alpha)
- HNRNPU (heterogeneous nuclear ribonucleoprotein U)
- IFITM3 (interferon induced transmembrane protein 3)
- IQSEC1 (IQ motif and Sec7 domain ArfGEF 1)
- ITGA11 (integrin subunit alpha 11)
- KRTCAP2 (keratinocyte associated protein 2)
- LSM2 (LSM2 homolog, U6 small nuclear RNA and mRNA degradation associated)
- MOCS3 (molybdenum cofactor synthesis 3)
- MPZL1 (myelin protein zero like 1)
- MT-ATP8 (mitochondrially encoded ATP synthase 8)
- NDUFB1 (NADH:ubiquinone oxidoreductase subunit B1)
- NDUFB11 (NADH:ubiquinone oxidoreductase subunit B11)
- NDUFB8 (NADH:ubiquinone oxidoreductase subunit B8)
- NDUFB9 (NADH:ubiquinone oxidoreductase subunit B9)
- NUP107 (nucleoporin 107)
- NUP43 (nucleoporin 43)
- NUP98 (nucleoporin 98 and 96 precursor)
- NUTF2 (nuclear transport factor 2)
- NXF1 (nuclear RNA export factor 1)
- PCDHGA1 (protocadherin gamma subfamily A, 1)
- PCSK5 (proprotein convertase subtilisin/kexin type 5)
- PFKL (phosphofructokinase, liver type)
- PHYHIP (phytanoyl-CoA 2-hydroxylase interacting protein)
- PIGH (phosphatidylinositol glycan anchor biosynthesis class H)
- PIGT (phosphatidylinositol glycan anchor biosynthesis class T)
- PLCH2 (phospholipase C eta 2)
- PPAN (peter pan homolog)
- PPARA (peroxisome proliferator activated receptor alpha)
- PRCC (proline rich mitotic checkpoint control factor)
- PRPF31 (pre-mRNA processing factor 31)
- PRPF8 (pre-mRNA processing factor 8)
- PRSS8 (serine protease 8)
- PSMB3 (proteasome 20S subunit beta 3)
- RAB10 (RAB10, member RAS oncogene family)
- RAB30 (RAB30, member RAS oncogene family)
- RAVER1 (ribonucleoprotein, PTB binding 1)
- RBM34 (RNA binding motif protein 34)
- RPL13A (ribosomal protein L13a)
- RPS14 (ribosomal protein S14)
- RPS15A (ribosomal protein S15a)
- RPS16 (ribosomal protein S16)
- RPS20 (ribosomal protein S20)
- RPS5 (ribosomal protein S5)
- SAMM50 (SAMM50 sorting and assembly machinery component)
- SART1 (spliceosome associated factor 1, recruiter of U4/U6.U5 tri-snRNP)
- SCYL3 (SCY1 like pseudokinase 3)
- SF3B1 (splicing factor 3b subunit 1)
- SF3B3 (splicing factor 3b subunit 3)
- SIGLEC9 (sialic acid binding Ig like lectin 9)
- SLC35A1 (solute carrier family 35 member A1)
- SLU7 (spliceosome associated SLU7)
- SNRPB (small nuclear ribonucleoprotein polypeptides B and B1)
- SNRPD2 (small nuclear ribonucleoprotein D2 polypeptide)
- SNRPD3 (small nuclear ribonucleoprotein D3 polypeptide)
- SRP54 (signal recognition particle 54)
- STAC3 (SH3 and cysteine rich domain 3)
- TGS1 (trimethylguanosine synthase 1)
- THRSP (thyroid hormone responsive)
- XIAP (X-linked inhibitor of apoptosis)
- YTHDC1 (YTH N6-methyladenosine RNA binding protein C1)

Gene set: PMC2824905__F2
IFITM Proteins Mediate the Innate Immune Response to Influenza A H1N1 Virus, West Nile Virus and Dengue Virus (Pathway Figure Optical Character Recognition, )
Study: PMC2824905
Link: https://pfocr.wikipathways.org/figures/PMC2824905__F2.html
